# Niemann-Pick disease type B

Organism: Rattus norvegicus
Source: Alliance of Genome Resources disease annotations
Evidence codes: IEA electronic annotation

A Niemann-Pick disease characterized by visceral involvement only and survival into adulthood that has material basis in an autosomal recessive mutation of the SMPD1 gene on chromosome 11p15.4.

Associated genes (1):
- Smpd1 (sphingomyelin phosphodiesterase 1): implicated via orthology, IEA based on SMPD1 (Hsa)

Identifier: DOID:0070112
Synonyms: acid sphingomyelinase deficiency, visceral type; Niemann Pick's disease type B; Niemann-Pick disease, adult non neuronopathic; Niemann-Pick disease, non neuronopathic type; Niemann-Pick disease, visceral; sphingomyelin/cholesterol lipidosis
Parent terms: is a Niemann-Pick disease
